# cell morphogenesis

Organism: Saccharomyces cerevisiae S288C
Source: Gene Ontology annotations
Aspect: biological process
Evidence codes: IBA biological aspect of ancestor; IDA direct assay; IEA electronic annotation; IGI genetic interaction; IMP mutant phenotype

The developmental process in which the size or shape of a cell is generated and organized.

Genes annotated directly (7):
- ELM1 (serine/threonine protein kinase ELM1): involved in, IMP PMID:16607009; IMP PMID:9427410
- YCK1 (serine/threonine protein kinase YCK1): involved in, IGI with YCK2 PMID:8474447; IEA
- DOP1 (Dop1p): involved in, IMP PMID:10931277
- YCK2 (serine/threonine protein kinase YCK2): involved in, IGI with YCK1 PMID:8474447; IEA
- TAO3 (Tao3p): involved in, IMP PMID:11854408; IEA; IBA
- HSL7 (protein arginine N-methyltransferase): involved in, IDA PMID:10411908
- RNY1 (ribonuclease T2): involved in, IMP PMID:11158587

Further genes annotated to more specific terms (11):
- PEA2 (Pea2p)
- HBT1 (Hbt1p)
- SPO14 (phospholipase D)
- AFR1 (Afr1p)
- FIG1 (Fig1p)
- SPA2 (Spa2p)
- MDY2 (Mdy2p)
- BEM1 (phosphatidylinositol-3-phosphate-binding protein BEM1)
- HUB1 (ubiquitin-like protein HUB1)
- SYP1 (Syp1p)
- FIG2 (Fig2p)

Identifier: GO:0000902
Synonyms: cellular morphogenesis
Parent terms: is a anatomical structure morphogenesis
Child terms with annotated genes: cell morphogenesis involved in conjugation with cellular fusion (10); unidimensional cell growth (1)
